Organism: Xenopus laevis
Source: Alliance of Genome Resources disease annotations
Evidence codes: IEA electronic annotation

Associated genes (1):
- polg.L (polymerase (DNA) gamma, catalytic subunit L homeolog): implicated via orthology, IEA based on POLG (Hsa)

Disease: mitochondrial DNA depletion syndrome 4B
A mitochondrial DNA depletion syndrome that is characterized by chronic gastrointestinal dysmotility and pseudoobstruction, cachexia, progressive external ophthalmoplegia, axonal sensory ataxic neuropathy, and muscle weakness, and has material basis in autosomal recessive inheritance of compound heterozygous mutation in the mitochondrial DNA polymerase gamma gene (POLG) on chromosome 15q26.
Identifier: DOID:0080123
Synonyms: mitochondrial DNA depletion syndrome 4B (MNGIE type); mitochondrial neurogastrointestinal encephalopathy syndrome, POLG-related; MNGIE, POLG-related; MTDPS4B
Parent terms: is a autosomal recessive disease; is a Mitochondrial DNA Depletion Syndrome, MNGIE Type
